LINC02694
Homo sapiens, Enrichr library lncHUB lncRNA Co-Expression

Set type: genes whose expression correlates most with the named gene across public RNA-seq samples
Resource: https://amp.pharm.mssm.edu/lnchub/

Genes (100):
- PSMB8 (proteasome 20S subunit beta 8)
- ZNF80 (zinc finger protein 80)
- GZMH (granzyme H)
- GZMA (granzyme A)
- C1QB (complement C1q B chain)
- CD6 (CD6 molecule)
- SLAMF6 (SLAM family member 6)
- PSME2 (proteasome activator subunit 2)
- ZBP1 (Z-DNA binding protein 1)
- PDCD1 (programmed cell death 1)
- KLRC4-KLRK1 (KLRC4-KLRK1 readthrough)
- CD86 (CD86 molecule)
- CRTAM (cytotoxic and regulatory T cell molecule)
- IL18RAP (interleukin 18 receptor accessory protein)
- LILRB4 (leukocyte immunoglobulin like receptor B4)
- TYMP (thymidine phosphorylase)
- IFI30 (IFI30 lysosomal thiol reductase)
- HLA-DPB1 (major histocompatibility complex, class II, DP beta 1)
- IL2RA (interleukin 2 receptor subunit alpha)
- ABI3 (ABI family member 3)
- IGFLR1 (IGF like family receptor 1)
- FASLG (Fas ligand)
- GZMK (granzyme K)
- XCL2 (X-C motif chemokine ligand 2)
- CCL5 (C-C motif chemokine ligand 5)
- APOBEC3D (apolipoprotein B mRNA editing enzyme catalytic subunit 3D)
- IL2RG (interleukin 2 receptor subunit gamma)
- ZNF683 (zinc finger protein 683)
- SAMD3 (sterile alpha motif domain containing 3)
- KLRB1 (killer cell lectin like receptor B1)
- TRIM21 (tripartite motif containing 21)
- CD226 (CD226 molecule)
- PSMB10 (proteasome 20S subunit beta 10)
- IL10RA (interleukin 10 receptor subunit alpha)
- TNFRSF1B (TNF receptor superfamily member 1B)
- DOK2 (docking protein 2)
- KLRD1 (killer cell lectin like receptor D1)
- STAT1 (signal transducer and activator of transcription 1)
- CCR5 (C-C motif chemokine receptor 5)
- HLA-DRA (major histocompatibility complex, class II, DR alpha)
- PRF1 (perforin 1)
- HLA-DPA1 (major histocompatibility complex, class II, DP alpha 1)
- TIGIT (T cell immunoreceptor with Ig and ITIM domains)
- PYHIN1 (pyrin and HIN domain family member 1)
- TNFRSF9 (TNF receptor superfamily member 9)
- CLEC10A (C-type lectin domain containing 10A)
- CD74 (CD74 molecule)
- FPR3 (formyl peptide receptor 3)
- GNGT2 (G protein subunit gamma transducin 2)
- SLAMF8 (SLAM family member 8)
- CALHM6 (calcium homeostasis modulator family member 6)
- UBE2L6 (ubiquitin conjugating enzyme E2 L6)
- LAP3 (leucine aminopeptidase 3)
- FOXP3 (forkhead box P3)
- ETV7 (ETS variant transcription factor 7)
- HLA-DRB1 (major histocompatibility complex, class II, DR beta 1)
- CCR4 (C-C motif chemokine receptor 4)
- IL15RA (interleukin 15 receptor subunit alpha)
- APOBEC3H (apolipoprotein B mRNA editing enzyme catalytic subunit 3H)
- HLA-F (major histocompatibility complex, class I, F)
- APOL6 (apolipoprotein L6)
- P2RY10 (P2Y receptor family member 10)
- IL12RB1 (interleukin 12 receptor subunit beta 1)
- IRF1 (interferon regulatory factor 1)
- C1QC (complement C1q C chain)
- SLFN12L (schlafen family member 12 like)
- HLA-DQA1 (major histocompatibility complex, class II, DQ alpha 1)
- SNX20 (sorting nexin 20)
- NKG7 (natural killer cell granule protein 7)
- GBP4 (guanylate binding protein 4)
- GBP1 (guanylate binding protein 1)
- GBP5 (guanylate binding protein 5)
- TAP1 (transporter 1, ATP binding cassette subfamily B member)
- NLRC5 (NLR family CARD domain containing 5)
- HLA-DMA (major histocompatibility complex, class II, DM alpha)
- KLRK1 (killer cell lectin like receptor K1)
- CTLA4 (cytotoxic T-lymphocyte associated protein 4)
- SIGLEC1 (sialic acid binding Ig like lectin 1)
- CTSS (cathepsin S)
- CD80 (CD80 molecule)
- IGSF6 (immunoglobulin superfamily member 6)
- PSMB9 (proteasome 20S subunit beta 9)
- IFNG (interferon gamma)
- C1QA (complement C1q A chain)
- SIRPG (signal regulatory protein gamma)
- CXCR3 (C-X-C motif chemokine receptor 3)
- CD48 (CD48 molecule)
- APOBEC3G (apolipoprotein B mRNA editing enzyme catalytic subunit 3G)
- IL2RB (interleukin 2 receptor subunit beta)
- ICOS (inducible T cell costimulator)
- EPSTI1 (epithelial stromal interaction 1)
- APOL3 (apolipoprotein L3)
- LAG3 (lymphocyte activating 3)
- CXCR6 (C-X-C motif chemokine receptor 6)
- HLA-DQB1 (major histocompatibility complex, class II, DQ beta 1)
- GZMB (granzyme B)
- TAP2 (transporter 2, ATP binding cassette subfamily B member)
- CXCL9 (C-X-C motif chemokine ligand 9)
- TBX21 (T-box transcription factor 21)
- SLAMF7 (SLAM family member 7)
